daunorubicin
Homo sapiens, DSigDB

Evidence: text mining of abstracts

Genes named with it (83):
- ABCA1 (ATP binding cassette subfamily A member 1): PMID 21729547, 22252735, 22815059, 22461523, 22155320, 22155320
- ABCG2 (ATP binding cassette subfamily G member 2 (JR blood group)): PMID 20716770, 21799851, 21799851, 20302569, 21679421, 20731360
- ACE (angiotensin I converting enzyme): PMID 24284979, 23834779, 22622126, 20058065, 23540744, 20019605
- AGT (angiotensinogen): PMID 24291173, 20815778, 22424590, 20888384, 23999848
- AKR1B1 (aldo-keto reductase family 1 member B): PMID 22982121, 22417651, 22037443, 23669237, 20593180
- ALB (albumin): PMID 20038237, 21035338, 21035550, 22834728, 20668052, 22619306
- ASRGL1 (asparaginase and isoaspartyl peptidase 1): PMID 23558905, 23225457, 22479469, 25083816, 23088710, 22639106
- ATM (ATM serine/threonine kinase): PMID 23602475, 22414726, 22356767, 22420423, 22313396
- ATP1B1 (ATPase Na+/K+ transporting subunit beta 1): PMID 24095666, 24266329, 24707807, 19915070, 21483854, 19786507
- ATP8A2 (ATPase phospholipid transporting 8A2): PMID 23670856, 24248633, 21901716, 22864744, 24707807, 21483854
- AURKB (aurora kinase B): PMID 20670211, 23897964, 24684492, 19903674, 21461300, 22147991
- BCL2 (BCL2 apoptosis regulator): PMID 20150614, 21302442, 24768477, 22619560, 21569999, 21368746
- BCL2L1 (BCL2 like 1): PMID 24291173, 22233801, 22479469, 22115752, 19737541, 24572252
- BRCA1 (BRCA1 DNA repair associated): PMID 23012300, 22347416, 24402422, 20676126, 21482494, 24244429
- CASP3 (caspase 3): PMID 21449318, 22619560, 21368746, 24248633, 23364682, 23028696
- CASP8 (caspase 8): PMID 23504627, 23504627, 21062083, 20001229, 20128807, 24594218
- CASP9 (caspase 9): PMID 20544219, 21622622, 21983136, 20001229, 22448708, 21971583
- CBR1 (carbonyl reductase 1): PMID 22614280, 22614280, 22982121, 22982121, 20670211, 22343424
- CBR3 (carbonyl reductase 3): PMID 22562609, 20007405, 24562808, 22124095, 23182048, 23182048
- CD34 (CD34 molecule): PMID 21737256, 23330109, 24283803, 20853604, 21595920, 23767415
- CD4 (CD4 molecule): PMID 24378415, 24129232, 23843024, 22151962, 22886449
- CD8A (CD8 subunit alpha): PMID 24129232, 21052994, 21646474, 23843024, 24122755, 22151962
- CDT1 (chromatin licensing and DNA replication factor 1): PMID 21822614, 23199479, 22489175, 22489175, 20399647, 23400406
- CEBPZ (CCAAT enhancer binding protein zeta): PMID 21084315, 21084315, 22038726, 21054150, 22044862, 24455463
- CPEB1 (cytoplasmic polyadenylation element binding protein 1): PMID 22180162, 22417203, 23439752, 19965647, 23526416
- CSF3 (colony stimulating factor 3): PMID 19768533, 20947484, 23319696, 24455463, 19821012, 23098527
- CYCS (cytochrome c, somatic): PMID 21278141, 21983136, 21062083, 20074638, 20001229, 22448708
- DDR2 (discoidin domain receptor tyrosine kinase 2): PMID 22356850, 22864397, 20728697, 22049994, 21690570, 23896410
- DECR1 (2,4-dienoyl-CoA reductase 1): PMID 22633415, 20452391, 22115891, 23576480, 21218605
- EFS (embryonal Fyn-associated substrate): PMID 23704089, 23593285, 24387242, 19344338, 21921331
- EGF (epidermal growth factor): PMID 20143238, 19662408, 24270750, 21129615, 20735304, 20351072
- EGFR (epidermal growth factor receptor): PMID 24356818, 24743200, 24632568, 22088140, 22347416, 20576644
- ELF3 (E74 like ETS transcription factor 3): PMID 21569999, 21362215, 21362216, 24317109, 21720514, 21232037
- EPHB2 (EPH receptor B2): PMID 23216670, 22164300, 21729547, 21176351, 23467984, 20001229
- ERBB2 (erb-b2 receptor tyrosine kinase 2): PMID 22154116, 23184081, 22168383, 21430399, 22583196, 25102703
- EREG (epiregulin): PMID 21989185, 22752290, 24337596, 24743285, 22333602, 20371687
- ESR1 (estrogen receptor 1): PMID 21979858, 20430776, 22293253, 21558518, 23406558, 21706157
- F3 (coagulation factor III, tissue factor): PMID 21282968, 23425155, 19799948, 19800661, 19800661, 21762960
- GMPS (guanosine monophosphate synthase): PMID 21220605, 20016527, 22417203, 23228943, 21949608
- GPX1 (glutathione peroxidase 1): PMID 20020285, 21789041, 23803056, 21046361, 20452391, 24291173
- H2AX (H2A.X variant histone): PMID 23715267, 23028696, 20930262, 21584806, 24839208, 24820908
- HBB (hemoglobin subunit beta): PMID 22189487, 19821012, 23612522, 19914848, 22545328
- HEBP1 (heme binding protein 1): PMID 24220583, 22915767, 22915767, 24291173, 21911919, 23247010
- HFM1 (helicase for meiosis 1): PMID 24766479, 24730216, 24707807, 19926538, 21980563
- HNF1B (HNF1 homeobox B): PMID 21298773, 21438831, 21827339, 19590893, 24604579
- IL6 (interleukin 6): PMID 23164989, 23164989, 21311566, 20470900, 22458650, 21464611
- KIT (KIT proto-oncogene, receptor tyrosine kinase): PMID 22864397, 20427086, 20427086, 23896410, 23439752, 25020752
- KRT5 (keratin 5): PMID 24632568, 22088140, 22504674, 23193913, 20593180, 23291072
- LDHA (lactate dehydrogenase A): PMID 22888535, 24684492, 21131036, 23341575, 24336018, 21054150
- MAPK3 (mitogen-activated protein kinase 3): PMID 22164300, 21445777, 23467984, 21590694, 24388052
- MCL1 (MCL1 apoptosis regulator, BCL2 family member): PMID 22554523, 24842334, 22829255, 22233801, 21232037
- MFGE8 (milk fat globule EGF and factor V/VIII domain containing): PMID 20886178, 22781766, 19800661, 21762960, 20102487, 24074703
- MMP2 (matrix metallopeptidase 2): PMID 20406046, 20452391, 24291173, 20815778, 21054405, 21867604
- MPO (myeloperoxidase): PMID 24379042, 22722775, 22791644, 22290400, 23865592, 23937881
- NPM1 (nucleophosmin 1): PMID 24684492, 21461300, 22081665, 21220605, 24403256, 22855599
- NR4A1 (nuclear receptor subfamily 4 group A member 1): PMID 20143238, 20049562, 21519019, 21996959, 24674086, 22839200
- NSG1 (neuronal vesicle trafficking associated 1): PMID 23841896, 24342076, 23457546, 24839208, 22931635
- PARP2 (poly(ADP-ribose) polymerase 2): PMID 21595920, 22448708, 21194538, 24287111, 24072219, 21971583
- PGP (phosphoglycolate phosphatase): PMID 22285729, 22642642, 21762960, 19862526, 24839208, 20102487
- PGR (progesterone receptor): PMID 20632057, 23974830, 21517250, 22549273, 24337596, 22526226
- PLXNA3 (plexin A3): PMID 24354985, 23141499, 21929509, 23546172, 24344005
- PML (PML nuclear body scaffold): PMID 22084648, 22220261, 23295767, 23664605, 20670478, 21790894
- POLD4 (DNA polymerase delta 4, accessory subunit): PMID 21445777, 21729547, 22155320, 23049957, 21176351, 21590694
- PPARG (peroxisome proliferator activated receptor gamma): PMID 22098724, 24126220, 24424270, 21291529, 19699029
- PR@: PMID 23648298, 24743200, 20167491, 20978949, 22780935, 23905117
- PRAM1 (PML-RARA regulated adaptor molecule 1): PMID 23222369, 22339911, 24592821, 23049367, 21790894
- PRDX2 (peroxiredoxin 2): PMID 20158521, 23670856, 21679421, 20335952, 20731360, 24634217
- PTEN (phosphatase and tensin homolog): PMID 21187093, 22508827, 24289519, 23092535, 21293538, 24716923
- RARA (retinoic acid receptor alpha): PMID 22084648, 22220261, 23295767, 23628726, 20670478
- RHO (rhodopsin): PMID 24126220, 24424270, 21386925, 23049173, 24807890, 21406128
- RNASEH2A (ribonuclease H2 subunit A): PMID 22252735, 19913278, 21911919, 19763573, 19763573, 23418897
- ROS1 (ROS proto-oncogene 1, receptor tyrosine kinase): PMID 21829519, 21464611, 22356767, 20816008, 23767415
- SH3PXD2A (SH3 and PX domains 2A): PMID 24682655, 20838057, 21128555, 24138107, 22389885
- SLC7A1 (solute carrier family 7 member 1): PMID 22701237, 21789041, 22722775, 19883716, 22022172, 24003974
- STXBP1 (syntaxin binding protein 1): PMID 22180162, 23669368, 23439752, 21172891, 23526416, 23937881
- TENM1 (teneurin transmembrane protein 1): PMID 21365326, 23164989, 24674086, 23098527, 23039971
- THM (thymoma): PMID 19415537, 20859133, 20859133, 20859133, 20859133, 23917962
- TNFRSF10B (TNF receptor superfamily member 10b): PMID 22815059, 23504627, 22077238, 22077238, 22077238
- TOP2A (DNA topoisomerase II alpha): PMID 22023806, 21681601, 24091715, 24292870, 24682655, 19795206
- TP53 (tumor protein p53): PMID 22011862, 21518493, 21084315, 23841896, 23841896, 21365326
- TRAF3 (TNF receptor associated factor 3): PMID 22180162, 21480667, 23439752, 22424590, 23526416, 23937881
- VEGFA (vascular endothelial growth factor A): PMID 23325019, 21710499, 23876062, 20924124, 20924124, 20353933
- WLS (Wnt ligand secretion mediator): PMID 24138210, 22739155, 24321497, 19944162, 22313396, 19879740
